Organism: Rattus norvegicus
Source: Enrichr library MoTrPAC 2023
Set type: genes responding to endurance training in rat tissues
Resource: https://motrpac-data.org/

Down-regulated or lower (10):
Arhgap18 Clps Ctrb1 Gdf1 Gp2 Katnal1 LOC103689940 Pnlip Pnliprp1 Rnase1

Gene list: T62-Spleen Male 1W
